Phenotype: increased mesangial cell number
Species: Mus musculus
Database: Mouse Genome Informatics, Mammalian Phenotype annotations of single-gene genotypes
Description: increased number of the phagocytic cells in the capillary tuft of the renal glomerulus, interposed between endothelial cells and the basement membrane in the central or stalk region of the tuft
Identifier: MP:0011427
Synonyms: increased deep cell number; increased intercapillary cell number; increased intraglomerular mesangial cell number; increased mesangial cellularity; mesangial hypercellularity
Parent terms: is a abnormal mesangial cell morphology

Genes whose perturbation gives this phenotype (28):
- Bsg (basigin): Bsg<tm1Tmu>/Bsg<tm1Tmu> PMID:25891969
- Cd151 (CD151 antigen): Cd151<tm1Nki>/Cd151<tm1Nki> PMID:17015618
- Cd2ap (CD2-associated protein): Cd2ap<tm1Shaw>/Cd2ap<tm1Shaw> PMID:10514378; Cd2ap<tm1Shaw>/Cd2ap<+> PMID:12764198
- Cebpb (CCAAT/enhancer binding protein beta): Cebpb<tm1Vpo>/Cebpb<tm1Vpo> PMID:7744000
- Cfh (complement component factor h): Cfh<tm1Mbo>/Cfh<tm1Mbo> PMID:12091909
- Cfi (complement component factor i): Cfi<em1Jiwe>/Cfi<em1Jiwe> PMID:34149444
- Clu (clusterin): Clu<tm1Jakh>/Clu<tm1Jakh> PMID:11865066
- Col4a3 (collagen, type IV, alpha 3): Col4a3<tm1Dec>/Col4a3<tm1Dec> PMID:8956999
- Col4a5 (collagen, type IV, alpha 5): Col4a5<tm1Yseg>/Y PMID:15153557
- Fas (Fas cell surface death receptor): Fas<lpr>/Fas<lpr>; Fas<lpr>/Fas<lpr> PMID:17142777; Fas<lpr>/Fas<lpr> PMID:6609979
- Gadd45a (growth arrest and DNA-damage-inducible 45 alpha): Gadd45a<tm1Ajf>/Gadd45a<tm1Ajf> PMID:11970874
- Gdnf (glial cell line derived neurotrophic factor): Gdnf<tm1Lmgd>/Gdnf<+> PMID:20943767
- Hprt1 (hypoxanthine phosphoribosyltransferase 1): Hprt1<tm1(Nphs1-CMIP)Dsah>/Hprt1<+> PMID:20484117
- Kirrel1 (kirre like nephrin family adhesion molecule 1): Kirrel1<Gt(VICTR20)20Lex>/Kirrel1<Gt(VICTR20)20Lex> PMID:11416156
- Lcat (lecithin cholesterol acyltransferase): Lcat<tm1Nsa>/Lcat<tm1Nsa> PMID:11278414; Lcat<tm1Hgc>/Lcat<tm1Hgc> PMID:15466392
- Mark2 (MAP/microtubule affinity regulating kinase 2): Mark2<tm1Hpw>/Mark2<tm1Hpw> PMID:11287624
- Mta2 (metastasis-associated gene family, member 2): Mta2<tm1.1Yzha>/Mta2<tm1.1Yzha> PMID:18353770
- Nfe2l2 (nuclear factor, erythroid derived 2, like 2): Nfe2l2<tm1Mym>/Nfe2l2<tm1Mym> PMID:11576348
- Nos3 (nitric oxide synthase 3, endothelial cell): Nos3<tm1Unc>/Nos3<tm1Unc> PMID:19036847
- Nphs1 (nephrosis 1, nephrin): Nphs1<tm1Ktry>/Nphs1<tm1Ktry> PMID:11136707
- Pja2 (praja ring finger ubiquitin ligase 2): Pja2<tm1.2Afel>/Pja2<tm1.2Afel> PMID:38379085
- Pkhd1 (polycystic kidney and hepatic disease 1): Pkhd1<tm1Gwu>/Pkhd1<tm1Gwu> PMID:18235088
- Pkn1 (protein kinase N1): Pkn1<tm1Kik>/Pkn1<tm1Kik> PMID:23223530
- Syk (spleen tyrosine kinase): Syk<tm2.1(ZAP70)Fkfr>/Syk<tm2.1(ZAP70)Fkfr> PMID:22728826
- Tnfrsf13b (tumor necrosis factor receptor superfamily, member 13b): Tnfrsf13b<tm1Vmd>/Tnfrsf13b<tm1Vmd> PMID:12594954
- Traf3ip2 (TRAF3 interacting protein 2): Traf3ip2<tm1.1Lix>/Traf3ip2<tm1.1Lix> PMID:22585710
- Was (Wiskott-Aldrich syndrome): Was<tm1Sbs>/Was<tm1Sbs> PMID:22079330
- Wt1 (WT1 transcription factor): Wt1<tm2Hst>/Wt1<+> PMID:10077614; Wt1<tm1Mlh>/Wt1<+> PMID:18040647
